negative regulation of intracellular steroid hormone receptor signaling pathway (GO:0033144)
Mus musculus, miEAA, GO Annotations indirect mature

microRNAs (9):
mmu-miR-133a-3p, mmu-let-7a-5p, mmu-miR-124-3p, mmu-miR-31-5p, mmu-miR-455-5p, mmu-miR-33-5p, mmu-miR-155-5p, mmu-miR-196a-5p, mmu-miR-149-5p
